retinopathy of prematurity
Rattus norvegicus, Rat Genome Database disease ontology annotations

A bilateral retinopathy occurring in premature infants treated with excessively high concentrations of oxygen, characterized by vascular dilatation, proliferation, and tortuosity, edema, and retinal detachment, with ultimate conversion of the retina into a fibrous mass that can be seen as a dense retrolental membrane. Usually growth of the eye is arrested and may result in microophthalmia, and blindness may occur. (Dorland, 27th ed)

Identifier: DOID:13025
Synonyms: premature retinopathy; Prematurity Retinopathies; Prematurity Retinopathy; Retrolental Fibroplasia; Retrolental Fibroplasias
Parent terms: is a retinal disease; is a Premature Infant Diseases
Child terms with annotated genes: Oxygen-Induced Retinopathy (37)
Evidence codes: IDA direct assay; IEP expression pattern; ISO sequence orthology

Genes annotated directly (31):
- Irak4 (interleukin-1 receptor-associated kinase 4): ISO from ClinVar PMID:12637671
- Kdr (kinase insert domain receptor): IEP PMID:15039215; ISO PMID:18408080; ISO PMID:21731737 | treatment, IEP PMID:30652694
- Dll4 (delta like canonical Notch ligand 4): treatment, IEP PMID:30652694
- Serpinf1 (serpin family F member 1): IEP PMID:21738387
- C7 (complement C7): ISO from ClinVar PMID:16771861
- Nos3 (nitric oxide synthase 3): severity, ISO PMID:18334945
- Epor (erythropoietin receptor): IEP PMID:24630601
- Nos2 (nitric oxide synthase 2): IEP PMID:23204802
- Igf1 (insulin-like growth factor 1): IEP PMID:16500767; ISO PMID:20085549
- Notch1 (notch receptor 1): treatment, IEP PMID:30652694
- Hgf (hepatocyte growth factor): ISO PMID:10751359
- Angpt2 (angiopoietin 2): IEP PMID:17692314; ISO PMID:17065527 | susceptibility, IDA PMID:17692314
- Sod1 (superoxide dismutase 1): susceptibility, ISO PMID:22958044
- Xrcc4 (X-ray repair cross complementing 4): ISO from ClinVar PMID:25741868
- C6 (complement C6): ISO from ClinVar PMID:16199547
- Nos1 (nitric oxide synthase 1): IEP PMID:23204802
- Igfbp3 (insulin-like growth factor binding protein 3): ISO PMID:23202391
- Flt1 (Fms related receptor tyrosine kinase 1): ISO PMID:21731737 | treatment, IEP PMID:30652694
- Il1b (interleukin 1 beta): IDA PMID:23113620
- RT1-Db1 (RT1 class II, locus Db1): susceptibility, ISO PMID:24033735
- Serpine1 (serpin family E member 1): ISO PMID:14638747
- Adrb3 (adrenoceptor beta 3): ISO PMID:20739470
- Vegfa (vascular endothelial growth factor A): ISO PMID:10751359
- Agt (angiotensinogen): ISO from CTD PMID:15387897
- RT1-CE13 (RT1 class I, locus CE13): ISO PMID:24033735
- Ihh (Indian hedgehog signaling molecule): ISO PMID:18787502
- Epo (erythropoietin): IEP PMID:24630601
- Ndp (norrin cystine knot growth factor NDP): severity, ISO PMID:9152134
- Col2a1 (collagen type II alpha 1 chain): ISO from ClinVar PMID:20179744
- Il10 (interleukin 10): ISO PMID:19700197
- Icam1 (intercellular adhesion molecule 1): IEP PMID:20368504

Shown not to apply (1):
- Igf1 : no association, ISO PMID:20214047

Further genes annotated to more specific terms (28):
- Mir145 (microRNA 145)
- Mapk8 (mitogen-activated protein kinase 8)
- Hmgb1 (high mobility group box 1)
- Bcl2 (BCL2, apoptosis regulator)
- Adipoq (adiponectin, C1Q and collagen domain containing)
- Mobp (myelin-associated oligodendrocyte basic protein)
- Csnk2a1 (casein kinase 2 alpha 1)
- Hif1a (hypoxia inducible factor 1 subunit alpha)
- Ghsr (growth hormone secretagogue receptor)
- Amigo2 (adhesion molecule with Ig like domain 2)
- Efnb2 (ephrin B2)
- Ptafr (platelet-activating factor receptor)
- Ptger3 (prostaglandin E receptor 3)
- Fas (Fas cell surface death receptor)
- Tug1 (taurine up-regulated 1)
- Faslg (Fas ligand)
- Pparg (peroxisome proliferator-activated receptor gamma)
- Mir126a (microRNA 126a)
- Ccn1 (cellular communication network factor 1)
- Ghrl (ghrelin and obestatin prepropeptide)
- Ccl2 (C-C motif chemokine ligand 2)
- Tnf (tumor necrosis factor)
- Ephb4 (EPH receptor B4)
- Ntn1 (netrin 1)
- Casp3 (caspase 3)
- Csnk2b (casein kinase 2 beta)
- Stat3 (signal transducer and activator of transcription 3)
- Csnk2a2 (casein kinase 2 alpha 2)
